congenital muscular dystrophy-dystroglycanopathy type A3
Rattus norvegicus, Rat Genome Database disease ontology annotations

A congenital muscular dystrophy-dystroglycanopathy type A that has material basis in homozygous or compound heterozygous mutation in POMGNT1 on 1p34.1.

Identifier: DOID:0111236
Synonyms: congenital muscular dystrophy-dystroglycanopathy with brain and eye anomalies type A3; MDDGA3; muscular dystrophy-dystroglycanopathy (congenital with brain and eye anomalies), type A, 3; Walker-Warburg syndrome or muscle-eye-brain disease, POMGNT1-related
Parent terms: is a congenital muscular dystrophy-dystroglycanopathy type A
Evidence codes: ISO sequence orthology

Genes annotated directly (2):
- Tspan1 (tetraspanin 1): ISO from ClinVar PMID:11709191
- Pomgnt1 (protein O-linked mannose N-acetylglucosaminyltransferase 1 (beta 1,2-)): ISO from OMIM; ISO from ClinVar PMID:16199547
